Organism: Caenorhabditis elegans
Source: WormEnrichr library GO Biological Process GeneRIF
Set type: genes linked to the term through PubMed papers that mention both

Genes (13):
acdh-12, acox-1.1, cebp-2, daf-12, daf-16, daf-2, hsf-1, klf-3, lbp-5, let-721, nhr-49, nhr-8, pept-1

Gene list: fatty acid beta-oxidation (GO:0006635)
